hsa-miR-520h
Homo sapiens, Harmonizome dataset TargetScan Predicted Nonconserved microRNA Targets

Link: http://www.targetscan.org/cgi-bin/targetscan/vert_70/targetscan.cgi?mirg=hsa-miR-520h
Set type: microRNA
Association: target gene-microRNA associations predicted using nonconserved miRNA seed sequences
Measurement: association by computational motif search

Genes (681):
C5orf24, CDKN2B, ANKRD28, HECTD2, PCK1, USP18, CYP7B1, RGPD5, SLC35A5, ANXA4, RGS2, SASS6, PAH, GFI1, GPM6B, EIF4G3, PRCP, G2E3, ZNF805, ANLN, LOC100130357, GSTT2B, POLR3F, SERINC1, CERS5,
TPRG1, ABCG2, ZNF133, GDA, WDR35, COLEC10, SLC66A1LP, TRIM13, FBXL3, UGP2, LYSMD3, CCNB1, TRIM22, GPCPD1, SEC61A2, ACAD8, ANXA2R, SLC7A14, GSTT2, BAGE2, BAGE3, BAGE5, BAGE4, DDOST, PTK2,
TRPC5, RGPD6, RGPD8, TAF5L, ANKFY1, CLEC2D, CYP4F2, KBTBD3, SART3, ITPRIPL2, PCNX1, KCNE4, TOMM22, CYP20A1, ESR1, LRRC10, LALBA, RAB28, GNA14, HIP1R, GLRX, GLRA2, MAP9, HOGA1, APEX1,
F3, ANGPTL7, DSN1, GRIP1, SRGAP2, FRMD6, EVA1A, PDF, ANKS1A, SPACA1, CCPG1, ADAMTSL3, INSIG2, GIMAP4, AKAP19, PAK3, KRTAP4-9, PKHD1, C1R, ZBTB34, BCOR, ESS2, EDNRA, ZNF837, RND3,
H2BW1, SLC47A2, HRH4, DDX46, PTPN13, DNAI2, C18orf63, NFE2L1, AFDN, MED21, ANKLE2, ETV1, SNAPC3, NOX4, DEPTOR, RECQL4, FAM89A, OGA, METTL21A, RTN4IP1, KCNIP4, MACF1, GPLD1, VAV3, SHQ1,
ATP10A, EBNA1BP2, DLG2, GSKIP, DENND1B, MAP7D3, LINC02693, POLR2D, DCTN4, GDAP1, CXCL5, LOC389831, TEX56P, NUTM2G, ZNF229, SCML1, PADI4, SPP1, LBR, NDFIP1, NOD2, KANK4, RBSN, FCF1, PARG,
PAX8, EIF2S1, GOLGA1, FGF18, CLP1, PDSS1, CMAS, CAPN14, MESP1, TRAPPC3, EPB41L2, PRMT2, CNTLN, SLC2A2, IREB2, TOX3, SNX20, PKIB, COG8, MEOX1, FPGT, TLR5, SLA, CCDC178, DRC8,
PHACTR4, RCAN3, DYM, AHCTF1, C17orf58, CDC42SE2, ABCA5, SH3PXD2A, IFNAR2, ZBTB1, CEP128, M1AP, CDC42BPB, COX20, PTN, ABCB11, HCN1, FBN1, GLCE, ASPN, ZNF318, TIAM2, EBPL, GLIPR1L1, PIBF1,
CCDC198, BCDIN3D, DMRTC1, DMRTC1B, RUFY3, ITFG1, SNW1, MGAT4A, FOXQ1, SSR1, PDE11A, CAPN2, AGGF1, GABRG1, SP6, SLCO1B3, USP3, LINC02914, DCLRE1A, ZBTB8B, NR3C2, STK33, GFER, ANO6, EYA4,
SEPHS1, GNAT1, CLSPN, DMP1, ARLN, PLXNA2, GBP6, SLK, CGA, TCERG1, TAFA1, CDS1, CFAP418, VAMP4, GON7, SPTLC2, NR2C2, SHANK2, MSANTD4, DNAJB3P, ACER3, RAB31, TTPAL, GJB6, GOLM1,
SLC44A4, PXDN, TMC1, LAMTOR5, KRT6C, WDFY1, ZNF823, FOLR1, SIGLECL1, DDX60, MRPS10, ERICH3, AOPEP, ZNF200, DIPK2A, KRT2, LRRFIP2, DCDC2, WT1, SLC9A2, PBK, PIGM, CCL8, KLHL2, SDHAF2,
LAMP2, LOX, KLHDC7B, MYO3A, DHX34, MAPK1, ZNF417, BDH2, CIBAR1, IFT70A, PGCKA1, POLE, PTGFRN, EPM2AIP1, MBNL1, HLA-DPA1, KLF12, KHDRBS1, DDX27, AQP8, DPY19L2, SEC24A, PITRM1, TRMO, RB1,
SMIM7, OLR1, POU4F2, PGM5, ABHD5, SNAP47, PMAIP1, ANGEL2, TFAM, RNF169, SLC34A2, AP1S1, CYP3A43, CABS1, ZNF239, USF3, ATPAF1, VCF2, CYP39A1, DCUN1D3, KLHL32, NDUFA6, MAGEB4, CNTN3, KCNJ9,
AMZ1, PLEKHA1, CAPN7, CES2, KATNAL2, CDK1, GOSR1, YLPM1, PPP2R5C, VWA5A, FBXO22, PANX1, PAK2, ZNF320, TEK, HEY1, STRIP1, CD274, MSH3, RRN3, TRIP11, BRCA2, ALOX15, GRM5, ELL2,
CDC14A, SUGCT, LMNB1, PTPN1, DNAH8, ERH, NPY2R, ELAPOR1, NLGN4X, PPP1R37, CTSS, ATAT1, SULT1C2, CLCA2, MEST, CENPN, ADAM18, FAM149A, ZNF84, SIGLEC11, PDX1, QPCTL, HOATZ, DECR2, FOXF2,
DCLK2, RAB6C, ZNF555, NCOA5, CBR4, PLOD2, TEX14, KRTAP10-4, CHRNA6, MCM9, TAF4B, RPL13, KCNH5, ITPRID2, DPYD, TMEM45B, GPATCH11, TNN, LYRM4, TYW5, LGALS13, TBX18, DNM1L, UTP14C, NCAM1,
CPNE1, RNF24, PLEKHM3, CILK1, ZNF169, MTCH2, CCDC39, LSM14B, QRSL1, ATP2B4, MYO5A, KDM5B, PLAAT5, ATP2A2, ZFP42, DENND4C, CDV3, KYNU, PHLPP1, OSBPL10, RABIF, INPP4A, PLPPR1, MITF, EYS,
TPM4, SETD4, TMEM243, KIF11, OR7A5, PLA2G4E, CLEC7A, SPTBN1, RFXAP, CENPA, DCTN5, LOC100132146, LMAN2L, BBX, CNTNAP3B, SNRPB2, TBX1, ARHGAP19, UGT2A3, DRC9, SOCS4, APOBEC4, TM4SF20, ZNF286B, KRTAP9-4,
NOTCH2, ZNF793, TSC22D1, ZNF410, EI24, DIAPH2, TCF4, UNG, HMGN2, PCNP, FAM20B, CERK, NT5E, ZNF286A, PDK1, FMN1, AMACR, FBXO47, SIN3A, MBTPS2, NCAM2, PBLD, PAFAH2, ANAPC7, HOXD13,
TUBD1, PLEKHG7, BRWD1, ATP6V1C1, HRH2, COPS8, CAPN13, ZNF81, SLC25A12, SORCS1, FXN, ME1, CLEC3A, IL5, CHRNA7, CUL1, MXRA7, TERF2IP, CHRFAM7A, RPRD1A, RFC3, AGBL2, PGGT1B, MRPL22, BTG1,
CDK12, G3BP1, ABRA, CNOT6L, FBN2, CLEC5A, SCIN, EFTUD2, PPP3CA, RAB33B, UBN2, RAB27B, SYT13, B4GALT5, KLC1, TTYH2, KPRP, MET, MAGI3, CAMKK1, PDCD2, ATXN3, TMPO, SPIDR, NR2E3,
TNRC6A, MYO5B, KIAA0753, PWWP3B, RASGRP1, BCO1, SELP, PRKAR2A, DENND2D, CLVS1, ZNF275, MAP6, ARCN1, PFN2, TMPRSS11BNL, FASTKD3, CASP10, C19orf47, SLC35F5, EEPD1, GRK3, SRSF4, FGFR2, TECRL, TMPRSS11B,
PRR5, PIKFYVE, RBM15B, RAB39A, MSL2, CPZ, SMAD3, APC, ZNF564, NECAB2, CCDC83, IRAK4, DCLRE1C, CKAP2, ZNF623, PAIP1, CLEC16A, FAM218A, SCML2, HAS2, ST6GAL1, XKR9, WDR48, GBA3, GEMIN4,
METAP1, RBM41, GRIA3, METTL14, RSL24D1, CFAP65, FNBP1L, LCLAT1, QKI, ZNF197, P2RY14, TNFRSF10D, VOPP1, SLC35E2A, VDAC1, KIAA1143, KCTD18, TCF12, GALNT1, ZNF618, PLPP1, USP37, LHX8, OSGIN2, INSR,
CHST11, ZC3H12B, DIO2, DNM3, HDAC2, ZNF596, GAD2, ITGA6, TAB1, RAB11A, OGFR, FZD10, EIF1AX, PTGR2, RNF125, BTAF1, CKAP4, PCGF6, DOCK5, NVL, ZNF566, ZNF304, SEC23IP, PTPRF, PCDHA9,
DENND4A, PLEKHA6, TLR1, SPRING1, JKAMP, TRNP1, GFPT1, KPLCE, FKBP15, RAPGEFL1, ZC3HAV1, RHOA, TOP2A, BCL2, ZSCAN20, RAB3GAP1, GPX6, SALL3, TSPAN3, N4BP2L1, TRMT5, COG5, TRAK1, CASD1, PNMA8A,
RNF111, PIK3IP1, CDT1, ANKRD20A2P, ANKRD20A1, ANKRD20A4P, ZNRF1, DNAAF6, TNFRSF19, HLF, RBBP5, TMEM132B, FURIN, MARCKS, LZTFL1, ZNF44, PUM2, EPDR1, CCDC40, PTGR3, IQCH, AP5M1, RGS7, RGS3, LHX2,
GPR82, TCHH, OCRL, FBXL5, KATNBL1, CLDND1
